presumptive pronephric mesoderm
Danio rerio, ZFIN single-gene phenotypes, by affected structure or process

Presumptive structure part of the intermediate mesoderm, that is fated to become pronephric mesoderm.

Identifier: ZFA:0001070
Synonyms: nephron primordium
Parent terms: is a anatomical entity; is a presumptive structure; part of intermediate mesoderm
Aspect: zebrafish anatomy

Genes whose perturbation gives this phenotype (2):
- vangl2 (VANGL planar cell polarity protein 2): (mislocalised laterally) vangl2<m209/m209> (AB) ZDB-PUB-970210-6
- wt1a (WT1 transcription factor a): (malformed) li1Tg + MO2-wt1a ZDB-PUB-140712-2
